GO term: cellular response to bacterial lipopeptide
Species: Rattus norvegicus
Database: Gene Ontology annotations
Description: Any process that results in a change in state or activity of a cell (in terms of movement, secretion, enzyme production, gene expression, etc.) as a result of a bacterial lipopeptide stimulus.
Identifier: GO:0071221
Parent terms: is a response to bacterial lipopeptide; is a cellular response to bacterial lipoprotein
Child terms with annotated genes: cellular response to diacyl bacterial lipopeptide (7); cellular response to triacyl bacterial lipopeptide (3)
Aspect: biological process
Evidence codes: IBA biological aspect of ancestor; ISO sequence orthology

Genes annotated directly (5):
- Mir19a (microRNA 19a): involved in, ISO
- Mir19b1 (microRNA 19b-1): involved in, ISO
- Mir19b2 (microRNA 19b-2): involved in, ISO
- Tlr2 (toll-like receptor 2): acts upstream of or within, ISO | involved in, ISO
- Tlr10 (toll like receptor 10): involved in, IBA

Genes annotated directly: acts upstream of or within, ISO (4):
LOC134486712 Cd36 Cd36l1 Tirap

Further genes annotated to more specific terms (4):
Cd14, Mir105, Tlr1, Tlr6
